Transcription factor: Nr5a2 (nuclear receptor subfamily 5, group A, member 2)
Species: Mus musculus
Database: TFLink, small-scale evidence

Targets (18):
- Tnf (tumor necrosis factor): inferred by curator [TRRUST]; PMID 29087512, 15684064
- Ptf1a (pancreas specific transcription factor, 1a): chromatin immunoprecipitation assay, inferred by curator [GTRD, TRRUST]; PMID 27924024, 29087512, 25063451
- Ccnd1 (cyclin D1): inferred by curator [TRRUST]; PMID 15327767, 29087512
- Nr0b1 (nuclear receptor subfamily 0, group B, member 1): chromatin immunoprecipitation assay, inferred by curator [GTRD, TRRUST]; PMID 29087512, 27924024, 20937355
- Cyp7a1 (cytochrome P450, family 7, subfamily a, polypeptide 1): inferred by curator [TRRUST]; PMID 21963511, 29087512, 23038264
- Ccne1 (cyclin E1): chromatin immunoprecipitation assay, inferred by curator [GTRD, TRRUST]; PMID 15327767, 29087512, 27924024
- Nanog (Nanog homeobox): chromatin immunoprecipitation assay, inferred by curator [GTRD, TRRUST]; PMID 20096661, 29087512, 27924024
- Kiss1 (KiSS-1 metastasis-suppressor): chromatin immunoprecipitation assay, inferred by curator [GTRD, TRRUST]; PMID 23504956, 29087512, 27924024
- Cyp8b1 (cytochrome P450, family 8, subfamily b, polypeptide 1): inferred by curator [TRRUST]; PMID 29087512, 17908794
- Slc51a (solute carrier family 51, alpha subunit): chromatin immunoprecipitation assay, inferred by curator [GTRD, TRRUST]; PMID 16357058, 29087512, 27924024
- Apoa1 (apolipoprotein A-I): inferred by curator [TRRUST]; PMID 15218078, 29087512
- Cyp19a1 (cytochrome P450, family 19, subfamily a, polypeptide 1): inferred by curator [TRRUST]; PMID 11927588, 29087512
- Slc10a2 (solute carrier family 10, member 2): inferred by curator [TRRUST]; PMID 29087512, 12456679
- Kras (Kras proto-oncogene, GTPase): inferred by curator [TRRUST]; PMID 29087512, 23645620
- Scarb1 (scavenger receptor class B, member 1): chromatin immunoprecipitation assay, inferred by curator [GTRD, TRRUST]; PMID 12446566, 29087512, 16168958, 27924024
- Ptgds (prostaglandin D2 synthase (brain)): inferred by curator [TRRUST]; PMID 17439953, 29087512
- Pou5f1 (POU domain, class 5, transcription factor 1): chromatin immunoprecipitation assay, inferred by curator [GTRD, ORegAnno, PAZAR, TRRUST]; PMID 15831456, 26578589, 18971253, 27924024, 20943815, 29087512
- Slc51b (solute carrier family 51, beta subunit): chromatin immunoprecipitation assay, inferred by curator [GTRD, TRRUST]; PMID 16357058, 29087512, 27924024
